Organism: Mus musculus
Source: Mouse Genome Informatics, Mammalian Phenotype annotations of single-gene genotypes
Further genes annotated only to more specific terms: 690

Genes whose perturbation gives this phenotype (373):
- 2510002D24Rik: 2510002D24Rik<tm1.1(KOMP)Vlcg>/2510002D24Rik<tm1.1(KOMP)Vlcg>
- Abo: Abo<tm1.1(KOMP)Vlcg>/Abo<tm1.1(KOMP)Vlcg>
- Adam26a: Adam26a<tm1.1(KOMP)Vlcg>/Adam26a<tm1.1(KOMP)Vlcg>
- Adamts12: Adamts12<em1(IMPC)Mbp>/Adamts12<em1(IMPC)Mbp>
- Adgrg1: Adgrg1<tm1Lex>/Adgrg1<+> PMID:20981830
- Adgrv1: Adgrv1<tm1.1(KOMP)Vlcg>/Adgrv1<tm1.1(KOMP)Vlcg>
- Adm2: Adm2<tm1.1(KOMP)Vlcg>/Adm2<tm1.1(KOMP)Vlcg>
- Adra2a: Adra2a<tm1.1(KOMP)Vlcg>/Adra2a<tm1.1(KOMP)Vlcg>
- Agpat2: Agpat2<em1(IMPC)Ccpcz>/Agpat2<+>
- Ak7: Ak7<em1(IMPC)Ccpcz>/Ak7<+>
- Akap9: Akap9<mei2-5>/Akap9<mei2-5> PMID:12855593
- Akt1: Akt1<tm1Nhy>/Akt1<tm1Nhy> PMID:11544177
- Amelx (amelogenin, X-linked): Amelx<em1(IMPC)Ccpcz>/Y
- Anxa13 (annexin A13): Anxa13<em1(IMPC)Kmpc>/Anxa13<em1(IMPC)Kmpc>
- Aoc1l1: Aoc1l1<tm1.1(KOMP)Vlcg>/Aoc1l1<tm1.1(KOMP)Vlcg>
- Ap4e1: Ap4e1<tm1b(KOMP)Wtsi>/Ap4e1<tm1b(KOMP)Wtsi>
- Apbb1ip: Apbb1ip<em1(IMPC)Ccpcz>/Apbb1ip<em1(IMPC)Ccpcz>
- Apobec1: Apobec1<em1(IMPC)Ccpcz>/Apobec1<em1(IMPC)Ccpcz>
- Ar: Ar<Tfm>/Y PMID:11090455; Ar<tm1Reb>/Y PMID:14701682; Ar<tm4(AR)Dmr>/Y PMID:16400023; 2 more
- Arfip1: Arfip1<em1(IMPC)Mbp>/Arfip1<em1(IMPC)Mbp>
- Arl16: Arl16<em1(IMPC)Ccpcz>/Arl16<em1(IMPC)Ccpcz>
- Arsa: Arsa<tm1Gie>/Arsa<tm1Gie> PMID:21965315
- Asb1: Asb1<tm1Wehi>/Asb1<tm1Wehi> PMID:11509662
- Asb4: Asb4<em1(IMPC)Ccpcz>/Asb4<em1(IMPC)Ccpcz>
- Atf2: Atf2<tm1b(EUCOMM)Hmgu>/Atf2<+>
- Atg14: Atg14<em1(IMPC)Mbp>/Atg14<+>
- Atm: Atm<tm1Led>/Atm<tm1Led> PMID:8917548
- Atp1b1: Atp1b1<em1(IMPC)Mbp>/Atp1b1<+>
- Bad: Bad<tm1Sjk>/Bad<tm1Sjk> PMID:12876200
- Bag5: Bag5<em1(IMPC)Mbp>/Bag5<em1(IMPC)Mbp>
- Baiap2: Baiap2<tm1b(KOMP)Wtsi>/Baiap2<+>
- Bambi: Bambi<tm1.1(KOMP)Vlcg>/Bambi<tm1.1(KOMP)Vlcg>
- Blk: Blk<tm1.1(KOMP)Vlcg>/Blk<tm1.1(KOMP)Vlcg>
- Bmpr1b: Bmpr1b<em1(IMPC)Mbp>/Bmpr1b<em1(IMPC)Mbp>
- Bscl2 (BSCL2 lipid droplet biogenesis associated, seipin): Bscl2<tm1.2Gliu>/Bscl2<tm1.2Gliu> PMID:24778225
- Bsg: Bsg<tm1Tmu>/Bsg<tm1Tmu> PMID:23727514
- Btbd18: Btbd18<em1(IMPC)Ccpcz>/Btbd18<em1(IMPC)Ccpcz>
- Ca6: Car6<em1(IMPC)Ccpcz>/Car6<em1(IMPC)Ccpcz>
- Cacna2d2: Cacna2d2<em1(IMPC)Mbp>/Cacna2d2<+>
- Cactin: Cactin<em1(IMPC)Ccpcz>/Cactin<+>
- Calb1: Calb1<em1(IMPC)Ccpcz>/Calb1<em1(IMPC)Ccpcz>
- Camk4: Camk4<em1(IMPC)Ccpcz>/Camk4<em1(IMPC)Ccpcz>
- Card11: Card11<em1(IMPC)Ccpcz>/Card11<em1(IMPC)Ccpcz>
- Casp2: Casp2<em1(IMPC)Mbp>/Casp2<em1(IMPC)Mbp>
- Ccdc110: Ccdc110<em1(IMPC)Ccpcz>/Ccdc110<em1(IMPC)Ccpcz>
- Ccdc42: Ccdc42<tm1(KOMP)Vlcg>/Ccdc42<tm1(KOMP)Vlcg> PMID:26945718
- Ccdc88c (coiled-coil domain containing 88C): Ccdc88c<tm1.1(KOMP)Mbp>/Ccdc88c<tm1.1(KOMP)Mbp>
- Ccnb1ip1: Ccnb1ip1<mei4>/Ccnb1ip1<mei4> PMID:12855593
- Cd248: Cd248<tm1.1(KOMP)Vlcg>/Cd248<tm1.1(KOMP)Vlcg>
- Cd27: Cd27<em1(IMPC)Ccpcz>/Cd27<em1(IMPC)Ccpcz>
- Cdan1: Cdan1<tm1b(KOMP)Wtsi>/Cdan1<+>
- Cdh11: Cdh11<em1(IMPC)Mbp>/Cdh11<em1(IMPC)Mbp>
- Cdk16 (cyclin dependent kinase 16): Cdk16<tm1.2Stge>/Cdk16<tm1.2Stge> PMID:22184064
- Cdk4 (cyclin dependent kinase 4): Cdk4<tm1Kiyo>/Cdk4<tm1Kiyo> PMID:10490638
- Cdkn1a: Cdkn1a<tm1.1(KOMP)Vlcg>/Cdkn1a<tm1.1(KOMP)Vlcg>
- Celsr1: Celsr1<em1(IMPC)Mbp>/Celsr1<+>
- Cep131 (centrosomal protein 131): Cep131<Gt(CC0635)Wtsi>/Cep131<Gt(CC0635)Wtsi> PMID:24415959
- Cer1: Cer1<em1(IMPC)Ccpcz>/Cer1<em1(IMPC)Ccpcz>
- Cfap91: Cfap91<em1(IMPC)Mbp>/Cfap91<em1(IMPC)Mbp>
- Ch25h: Ch25h<tm1.1(KOMP)Vlcg>/Ch25h<tm1.1(KOMP)Vlcg>
- Chchd10: Chchd10<em1(IMPC)Mbp>/Chchd10<em1(IMPC)Mbp>
- Chchd2: Chchd2<em1(IMPC)Mbp>/Chchd2<em1(IMPC)Mbp>
- Chfr (checkpoint with forkhead and ring finger domains): Chfr<tm1a(KOMP)Wtsi>/Chfr<tm1a(KOMP)Wtsi>
- Chmp2b: Chmp2b<em1(IMPC)Mbp>/Chmp2b<+>
- Chuk: Chuk<em1(IMPC)Ccpcz>/Chuk<+>
- Clasp1: Clasp1<em1(IMPC)Mbp>/Clasp1<+>
- Clca2: Clca2<em1(IMPC)Mbp>/Clca2<em1(IMPC)Mbp>
- Clcn2: Clcn2<tm1Mlv>/Clcn2<tm1Mlv> PMID:11976342
- Cnbd2 (cyclic nucleotide binding domain containing 2): Cnbd2<tm1Dwac>/Cnbd2<tm1Dwac> PMID:24339785
- Cndp2: Cndp2<em1(IMPC)Mbp>/Cndp2<em1(IMPC)Mbp>
- Cngb3: Cngb3<em1(IMPC)Ccpcz>/Cngb3<em1(IMPC)Ccpcz>
- Cnot7: Cnot7<tm1Jpr>/Cnot7<tm1Jpr> PMID:15199137; Cnot7<em1(IMPC)Rbrc>/Cnot7<em1(IMPC)Rbrc>
- Cnpy2: Cnpy2<em1(IMPC)Wtsi>/Cnpy2<+>; Cnpy2<em1(IMPC)Wtsi>/Cnpy2<em1(IMPC)Wtsi>
- Cntd1: Cntd1<em1(IMPC)Mbp>/Cntd1<em1(IMPC)Mbp>
- Col4a2: Col4a2<em1(IMPC)Wtsi>/Col4a2<em1(IMPC)Wtsi>
- Crx: Crx<em1(IMPC)Ccpcz>/Crx<em1(IMPC)Ccpcz>
- Crygn: Crygn<em1(IMPC)Hmgu>/Crygn<em1(IMPC)Hmgu>
- Csf3r: Csf3r<tm1.1(KOMP)Vlcg>/Csf3r<+>
- Csnk2a2: Csnk2a2<em1(IMPC)Mbp>/Csnk2a2<em1(IMPC)Mbp>
- Ctcfl: Ctcfl<tm1Vloc>/Ctcfl<tm1Vloc> PMID:20231363; Ctcfl<tm1.1Vloc>/Ctcfl<tm1.1Vloc> PMID:20231363
- Cthrc1: Cthrc1<em1(IMPC)Mbp>/Cthrc1<em1(IMPC)Mbp>
- Cul4a: Cul4a<tm1b(EUCOMM)Hmgu>/Cul4a<tm1b(EUCOMM)Hmgu>
- Cxcr4: Cxcr4<em1(IMPC)Mbp>/Cxcr4<+>
- Cygb: Cygb<tm1b(EUCOMM)Wtsi>/Cygb<tm1b(EUCOMM)Wtsi>
- Cyp11a1: Cyp11a1<tm1Bcc>/Cyp11a1<tm1Bcc> PMID:12145347
- Cyren: Cyren<tm1.1(KOMP)Vlcg>/Cyren<tm1.1(KOMP)Vlcg>
- Cyth4: Cyth4<em1(IMPC)Ccpcz>/Cyth4<em1(IMPC)Ccpcz>
- Dazap1: Dazap1<tm1Pyen>/Dazap1<tm1Pyen> PMID:18669443
- Dgke: Dgke<em1(IMPC)Tcp>/Dgke<em1(IMPC)Tcp>
- Dhh: Dhh<tm1Amc>/Dhh<tm1Amc> PMID:11090455
- Disp3: Disp3<em1(IMPC)Mbp>/Disp3<em1(IMPC)Mbp>
- Dmrtb1: Dmrtb1<tm1.1Zark>/Dmrtb1<tm1.1Zark> PMID:25249458
- Dnase1l3: Dnase1l3<em1(IMPC)Mbp>/Dnase1l3<em1(IMPC)Mbp>
- Drgx (dorsal root ganglia homeobox): Drgx<em1(IMPC)Mbp>/Drgx<+>
- Dync1li1: Dync1li1<em1(IMPC)Tcp>/Dync1li1<+>
- Ebf2: Ebf2<tm1Ggc>/Ebf2<tm1Ggc> PMID:12466206
- Edc3 (enhancer of mRNA decapping 3): Edc3<em1(IMPC)Tcp>/Edc3<+>
- Efcab5: Efcab5<em1(IMPC)Mbp>/Efcab5<em1(IMPC)Mbp>
- Efemp1: Efemp1<tm2Lmar>/Efemp1<tm2Lmar> PMID:17872905
- Elmo1: Elmo1<tm1.2Ravi>/Elmo1<tm1.2Ravi> PMID:20844538
- Emsy: Emsy<em1(IMPC)Ccpcz>/Emsy<+>
- Endog (endonuclease G): Endog<tm1.1(KOMP)Vlcg>/Endog<tm1.1(KOMP)Vlcg>
- Entr1: Entr1<em1(IMPC)Mbp>/Entr1<em1(IMPC)Mbp>
- Eppin: Eppin<em1(IMPC)Mbp>/Eppin<em1(IMPC)Mbp>
- Ercc2: Ercc2<tm3Jhjh>/Ercc2<tm3Jhjh> PMID:16904611
- Esr1: Esr1<tm1Ksk>/Esr1<tm1Ksk> PMID:10670526; Esr1<tm1Ksk>/Esr1<+> PMID:8723431
- Ewsr1: Ewsr1<tm1Sblee>/Ewsr1<tm1Sblee> PMID:17415412
- Extl3 (exostosin-like glycosyltransferase 3): Extl3<em1(IMPC)Mbp>/Extl3<+>
- Fa2h: Fa2h<em1(IMPC)Mbp>/Fa2h<em1(IMPC)Mbp>
- Fads1 (fatty acid desaturase 1): Fads1<tm1.1(KOMP)Vlcg>/Fads1<tm1.1(KOMP)Vlcg>
- Fads2: Fads2<tm1Wst>/Fads2<tm1Wst> PMID:19172737
- Fah: Fah<em1(IMPC)Mbp>/Fah<+>
- Fam167a: Fam167a<em1(IMPC)Ccpcz>/Fam167a<em1(IMPC)Ccpcz>
- Fam221a: Fam221a<em1(IMPC)Ccpcz>/Fam221a<em1(IMPC)Ccpcz>
- Fancd2 (Fanconi anemia, complementation group D2): Fancd2<em1Tzh>/Fancd2<em1Tzh> PMID:31078270
- Fancg: Fancg<tm1Ada>/Fancg<tm1Ada> PMID:11719385
- Fbxl3: Fbxl3<em1(IMPC)Ccpcz>/Fbxl3<em1(IMPC)Ccpcz>
- Fbxw18: Fbxw18<em1(IMPC)Ccpcz>/Fbxw18<+>; Fbxw18<em1(IMPC)Ccpcz>/Fbxw18<em1(IMPC)Ccpcz>
- Fgd3: Fgd3<em1(IMPC)Ccpcz>/Fgd3<em1(IMPC)Ccpcz>
- Fgd5: Fgd5<em1(IMPC)Mbp>/Fgd5<+>
- Fgf9 (fibroblast growth factor 9): Fgf9<tm1Dor>/Fgf9<tm1Dor> PMID:11290325; Fgf9<tm1Zgwg>/Fgf9<tm1Zgwg> PMID:28169396
- Fkbp4: Fkbp4<tm1Dvds>/Fkbp4<tm1Dvds> PMID:15831525
- Foxe3: Foxe3<em1(IMPC)Mbp>/Foxe3<em1(IMPC)Mbp>
- Fstl3: Fstl3<tm1.1(KOMP)Vlcg>/Fstl3<tm1.1(KOMP)Vlcg>
- Gabra5: Gabra5<em1(IMPC)Ccpcz>/Gabra5<em1(IMPC)Ccpcz>
- Gabrg2: Gabrg2<em1(IMPC)Mbp>/Gabrg2<+>
- Gabrr2: Gabrr2<tm1b(KOMP)Wtsi>/Gabrr2<tm1b(KOMP)Wtsi>
- Gal3st1: Gal3st1<tm1Kho>/Gal3st1<tm1Kho> PMID:11917099; Gal3st1<em1(IMPC)Rbrc>/Gal3st1<em1(IMPC)Rbrc>
- Garin1b: Garin1b<em1(IMPC)Ccpcz>/Garin1b<em1(IMPC)Ccpcz>
- Garin2: Garin2<em1(IMPC)Ccpcz>/Garin2<em1(IMPC)Ccpcz>
- Gas2l1: Gas2l1<tm1.1(KOMP)Vlcg>/Gas2l1<tm1.1(KOMP)Vlcg>
- Gatm: Gatm<tm1.1Isb>/Gatm<tm1.1Isb> PMID:23026748
- Gbgt1: Gbgt1<tm1.1(KOMP)Vlcg>/Gbgt1<tm1.1(KOMP)Vlcg>
- Gga1 (golgi associated, gamma adaptin ear containing, ARF binding protein 1): Gga1<tm1.1(KOMP)Vlcg>/Gga1<tm1.1(KOMP)Vlcg>
- Gm5148: Gm5148<em1(IMPC)Ccpcz>/Gm5148<+>
- Gnrhr: Gnrhr<Gt(181A6)Cmhd>/Gnrhr<Gt(181A6)Cmhd> PMID:20068010
- Golga3 (golgin A3): Golga3<repro27>/Golga3<repro27> PMID:23495255
- Gp1bb (glycoprotein Ib, beta polypeptide): Gp1bb<tm1.1(KOMP)Vlcg>/Gp1bb<tm1.1(KOMP)Vlcg>
- Gpbar1: Gpbar1<tm1.1(KOMP)Vlcg>/Gpbar1<tm1.1(KOMP)Vlcg>
- Gpld1: Gpld1<tm1.1(KOMP)Vlcg>/Gpld1<tm1.1(KOMP)Vlcg>
- Gpr160: Gpr160<em1(IMPC)Mbp>/Gpr160<em1(IMPC)Mbp>
- Gpx1: Gpx1<tm1.1(KOMP)Vlcg>/Gpx1<tm1.1(KOMP)Vlcg>
- Gtf2a1: Gtf2a1<tm1.1Jjdh>/Gtf2a1<tm1.1Jjdh> PMID:24176642
- Hcls1: Hcls1<em1(IMPC)Ccpcz>/Hcls1<em1(IMPC)Ccpcz>
- Helq: Helq<em1(IMPC)Mbp>/Helq<em1(IMPC)Mbp>
- Hfm1: Hfm1<Gt(OST347241)Lex>/Hfm1<Gt(OST347241)Lex> PMID:23555294
- Hhat: Hhat<Tg(TFAP2A-cre)1Will>/Hhat<Tg(TFAP2A-cre)1Will> PMID:24784881
- Hmgb2: Hmgb2<tm1Meb>/Hmgb2<tm1Meb> PMID:11262228
- Hormad1: Hormad1<tm1Rajk>/Hormad1<tm1Rajk> PMID:21079677
- Hormad2: Hormad2<em1(IMPC)Ccpcz>/Hormad2<em1(IMPC)Ccpcz>
- Hsd17b4: Hsd17b4<tm1Baes>/Hsd17b4<tm1Baes> PMID:16484321
- Id3: Id3<em1(IMPC)Mbp>/Id3<em1(IMPC)Mbp>
- Il25: Il25<em1(IMPC)Mbp>/Il25<em1(IMPC)Mbp>
- Il9: Il9<em1(IMPC)Mbp>/Il9<em1(IMPC)Mbp>
- Itpripl1: Itpripl1<em1Smoc>/Itpripl1<em1Smoc> PMID:38614099
- Jazf1: Jazf1<tm1b(EUCOMM)Wtsi>/Jazf1<+>
- jg: jg/jg
- Kbtbd11: Kbtbd11<em1(IMPC)Wtsi>/Kbtbd11<em1(IMPC)Wtsi>
- Kcnab3: Kcnab3<tm1.1(KOMP)Vlcg>/Kcnab3<tm1.1(KOMP)Vlcg>
- Kcnh8: Kcnh8<em1(IMPC)Mbp>/Kcnh8<em1(IMPC)Mbp>
- Kcnj6: Kcnj6<wv>/Kcnj6<wv> PMID:8081012
- Kcnn4: Kcnn4<em1(IMPC)Ccpcz>/Kcnn4<em1(IMPC)Ccpcz>
- Kif13a: Kif13a<em1(IMPC)Mbp>/Kif13a<em1(IMPC)Mbp>
- Kif6: Kif6<em1(IMPC)Ccpcz>/Kif6<em1(IMPC)Ccpcz>
- Kiss1r: Kiss1r<tm1.1(KOMP)Vlcg>/Kiss1r<tm1.1(KOMP)Vlcg>
- Klhl1: Klhl1<em1(IMPC)Ccpcz>/Klhl1<em1(IMPC)Ccpcz>
- Klhl6: Klhl6<em1(IMPC)Ccpcz>/Klhl6<em1(IMPC)Ccpcz>
- Klk11: Klk11<em1(IMPC)Ccpcz>/Klk11<em1(IMPC)Ccpcz>
- Kpna2: Kpna2<em1(IMPC)Mbp>/Kpna2<+>
- Krt1: Krt1<em1(IMPC)Ccpcz>/Krt1<em1(IMPC)Ccpcz>
- Krt2: Krt2<tm1b(KOMP)Wtsi>/Krt2<+>
- Krt33b: Krt33b<em1(IMPC)Ccpcz>/Krt33b<em1(IMPC)Ccpcz>
- Lama2: Lama2<tm1Stk>/Lama2<tm1Stk> PMID:16127160
- Lamtor1: Lamtor1<tm1b(KOMP)Wtsi>/Lamtor1<+>
- Lgr4: Lgr4<Gt(pU-21)1Kymm>/Lgr4<Gt(pU-21)1Kymm> PMID:17079737; Lgr4<Gt(pGT0TMpfs)1Wcs>/Lgr4<Gt(pGT0TMpfs)1Wcs> PMID:16406039
- Lipe: Lipe<tm1Ishi>/Lipe<tm1Ishi> PMID:10639158
- Lmtk2: Lmtk2<em1(IMPC)Mbp>/Lmtk2<em1(IMPC)Mbp>
- Loricrin: Loricrin<tm1.1(KOMP)Vlcg>/Loricrin<tm1.1(KOMP)Vlcg>; Loricrin<tm1.1(KOMP)Vlcg>/Loricrin<+>
- Lrat: Lrat<tm1Log>/Lrat<tm1Log> PMID:16174770
- Lrfn3 (leucine rich repeat and fibronectin type III domain containing 3): Lrfn3<tm1.1(KOMP)Vlcg>/Lrfn3<tm1.1(KOMP)Vlcg>
- Lrp2: Lrp2<tm1Her>/Lrp2<tm1Her> PMID:16143106
- Lrrc8c: Lrrc8c<em1(IMPC)Mbp>/Lrrc8c<em1(IMPC)Mbp>
- Lst1: Lst1<tm1.1(KOMP)Vlcg>/Lst1<tm1.1(KOMP)Vlcg>
- Lvs: Dms/Dms<+> PMID:11870080
- Lypd6: Lypd6<tm1b(KOMP)Wtsi>/Lypd6<+>
- Map3k9: Map3k9<em1(IMPC)Mbp>/Map3k9<em1(IMPC)Mbp>
- Marchf6 (membrane associated ring-CH-type finger 6): Marchf6<tm1b(EUCOMM)Hmgu>/Marchf6<tm1b(EUCOMM)Hmgu>
- Mast4: Mast4<em1Sjkm>/Mast4<em1Sjkm> PMID:33219327
- Mc3r (melanocortin 3 receptor): Mc3r<em1(IMPC)Mbp>/Mc3r<em1(IMPC)Mbp>
- Mc5r: Mc5r<em1(IMPC)Mbp>/Mc5r<em1(IMPC)Mbp>
- mei2-7: mei2-7/mei2-7 PMID:12855593
- Mei4: Mei4<tm1Bdm>/Mei4<tm1Bdm> PMID:20551173; Mei4<em1(IMPC)Mbp>/Mei4<em1(IMPC)Mbp>
- Meis3: Meis3<tm1b(EUCOMM)Hmgu>/Meis3<tm1b(EUCOMM)Hmgu>
- Mfsd2a: Mfsd2a<tm1b(KOMP)Wtsi>/Mfsd2a<+>
- Mgat2: Mgat2<tm1.1Jxm>/Mgat2<tm1.1Jxm> PMID:11805078
- Mogat2: Mogat2<em1(IMPC)Mbp>/Mogat2<em1(IMPC)Mbp>
- Morc2a: Morc2a<em1(IMPC)Wtsi>/Morc2a<em1(IMPC)Wtsi>
- mpc119H: mpc119H/mpc119H PMID:27534441
- Mpig6b: Mpig6b<tm1.1(KOMP)Vlcg>/Mpig6b<tm1.1(KOMP)Vlcg>
- Mplkip: Mplkip<tm1.1(KOMP)Vlcg>/Mplkip<tm1.1(KOMP)Vlcg>
- Mybl1: Mybl1<repro9>/Mybl1<tm1Epr> PMID:21750041
- Myo1g: Myo1g<em1(IMPC)Ccpcz>/Myo1g<em1(IMPC)Ccpcz>
- Naa10: Naa10<em1(IMPC)Mbp>/Y
- Ncoa2: Ncoa2<tm1.2Ipc>/Ncoa2<tm1.2Ipc> PMID:12138202
- Ndrg3: Ndrg3<em1(IMPC)Mbp>/Ndrg3<+>
- Ndufa13 (NADH:ubiquinone oxidoreductase subunit A13): Ndufa13<em1Nju>/Ndufa13<+> PMID:35312628
- Nemp1: Nemp1<em1(IMPC)Mbp>/Nemp1<em1(IMPC)Mbp>
- Nfe2l2: Nfe2l2<em1(IMPC)Ccpcz>/Nfe2l2<em1(IMPC)Ccpcz>
- Nhlh2: Nhlh2<tm1b(KOMP)Mbp>/Nhlh2<tm1b(KOMP)Mbp>
- Nhsl1: Nhsl1<tm1.1(KOMP)Vlcg>/Nhsl1<tm1.1(KOMP)Vlcg>
- Nod2: Nod2<em1(IMPC)Mbp>/Nod2<em1(IMPC)Mbp>
- Nos2: Nos2<tm1Lau>/Nos2<tm1Lau> PMID:12810565
- Npat: Npat<tm1b(EUCOMM)Wtsi>/Npat<tm1b(EUCOMM)Wtsi>
- Nphp1: Nphp1<tm1.1(KOMP)Vlcg>/Nphp1<tm1.1(KOMP)Vlcg>
- Npr3: Npr3<tm1.1(KOMP)Vlcg>/Npr3<tm1.1(KOMP)Vlcg>
- Nr0b1: Nr0b1<tm1.1Lja>/Y PMID:9843206
- Nr5a1: Nr5a1<tm1.1Hain>/Nr5a1<tm1.1Hain> PMID:21820362; Nr5a1<em1Kemi>/Nr5a1<em1Kemi> PMID:27833742
- Nsun2: Nsun2<tm1a(EUCOMM)Wtsi>/Nsun2<tm1a(EUCOMM)Wtsi>
- Nt5e: Nt5e<em1(IMPC)Mbp>/Nt5e<em1(IMPC)Mbp>
- Or1e1c: Or1e1c<em1(IMPC)Mbp>/Or1e1c<em1(IMPC)Mbp>
- Or1e21: Or1e21<em1(IMPC)Mbp>/Or1e21<em1(IMPC)Mbp>
- Or9g4: Or9g4<em1(IMPC)Mbp>/Or9g4<em1(IMPC)Mbp>
- Otc: Otc<spf>/Y PMID:8108192
- Ovol1: Ovol1<tm1Efu>/Ovol1<tm1Efu> PMID:9808631
- Pabir2: Pabir2<em1(IMPC)Ccpcz>/Y
- Pafah1b1: Pafah1b1<Gt(IRESBetageo)1Hha>/Pafah1b1<Gt(IRESBetageo)1Hha> PMID:13129914
- Pank2: Pank2<em1(IMPC)Ccpcz>/Pank2<em1(IMPC)Ccpcz>
- Parp12: Parp12<tm1.1(KOMP)Vlcg>/Parp12<tm1.1(KOMP)Vlcg>
- Pax2: Pax2<tm1Pgr>/Pax2<tm1Pgr> PMID:8575306
- Pcgf2: Pcgf2<tm1b(KOMP)Mbp>/Pcgf2<+>
- Pcnt: Pcnt<em1(IMPC)Mbp>/Pcnt<+>
- Pdcd6ip: Pdcd6ip<em1(IMPC)Mbp>/Pdcd6ip<em1(IMPC)Mbp>
- Pde11a: Pde11a<em1(IMPC)Mbp>/Pde11a<em1(IMPC)Mbp>
- Pdk1 (pyruvate dehydrogenase kinase, isoenzyme 1): Pdk1<tm1.1(KOMP)Vlcg>/Pdk1<tm1.1(KOMP)Vlcg>
- Pdk2: Pdk2<em1(IMPC)Mbp>/Pdk2<em1(IMPC)Mbp>
- Pdp1: Pdp1<em1(IMPC)Mbp>/Pdp1<em1(IMPC)Mbp>
- Pepd: Pepd<dal>/Pepd<dal> PMID:18821597
- Pfkm: Pfkm<em1(IMPC)Mbp>/Pfkm<+>
- Pgap6: Pgap6<em1(IMPC)Mbp>/Pgap6<+>
- Pgc: Pgc<em1(IMPC)Ccpcz>/Pgc<em1(IMPC)Ccpcz>
- Phf19 (PHD finger protein 19): Phf19<tm1.1(KOMP)Vlcg>/Phf19<tm1.1(KOMP)Vlcg>
- Pi16: Pi16<em1(IMPC)Mbp>/Pi16<em1(IMPC)Mbp>
- Pias2: Pias2<Gt(pT1Betageo)1Ruiz>/Pias2<Gt(pT1Betageo)1Ruiz> PMID:15956336
- Pign (phosphatidylinositol glycan anchor biosynthesis, class N): Pign<em1(IMPC)Mbp>/Pign<+>
- Pla2g2f: Pla2g2f<em1(IMPC)Ccpcz>/Pla2g2f<em1(IMPC)Ccpcz>
- Pla2g5: Pla2g5<em1(IMPC)Ccpcz>/Pla2g5<em1(IMPC)Ccpcz>
- Plat: Plat<tm1.1(KOMP)Vlcg>/Plat<tm1.1(KOMP)Vlcg>
- Plekha1: Plekha1<Gt(ROSA)82Sor>/Plekha1<Gt(ROSA)82Sor> PMID:19056881
- Pllp: Pllp<tm1(KOMP)Vlcg>/Pllp<tm1(KOMP)Vlcg>
- Plpp6: Plpp6<tm1.1(KOMP)Vlcg>/Plpp6<tm1.1(KOMP)Vlcg>
- Plppr5: Plppr5<em1(IMPC)Ccpcz>/Plppr5<em1(IMPC)Ccpcz>
- Plxna4: Plxna4<em1(IMPC)Mbp>/Plxna4<em1(IMPC)Mbp>
- Pramel12: Pramel12<em1(IMPC)Mbp>/Pramel12<em1(IMPC)Mbp>
- Pramel13: Pramel13<em1(IMPC)Mbp>/Pramel13<em1(IMPC)Mbp>
- Prkab1: Prkab1<tm1b(KOMP)Wtsi>/Prkab1<+>
- Prkcq: Prkcq<tm1.1(KOMP)Vlcg>/Prkcq<tm1.1(KOMP)Vlcg>
- Prss33: Prss33<em1(IMPC)Ccpcz>/Prss33<em1(IMPC)Ccpcz>
- Prss47: Prss47<em1(IMPC)Ccpcz>/Prss47<em1(IMPC)Ccpcz>
- Prss55: Prss55<em1(IMPC)Ccpcz>/Prss55<em1(IMPC)Ccpcz>
- Psmb11 (proteasome (prosome, macropain) subunit, beta type, 11): Psmb11<em1(IMPC)Ccpcz>/Psmb11<em1(IMPC)Ccpcz>
- Ptdss2: Ptdss2<Gt(KST314)Byg>/Ptdss2<Gt(KST314)Byg> PMID:12361952
- Ptgis: Ptgis<em1(IMPC)Mbp>/Ptgis<em1(IMPC)Mbp>
- Pth2: Pth2<tm1Vlcg>/Pth2<tm1Vlcg> PMID:18483145
- R3hdm1: R3hdm1<tm1b(EUCOMM)Wtsi>/R3hdm1<tm1b(EUCOMM)Wtsi>
- Rab11fip2: Rab11fip2<em1(IMPC)Mbp>/Rab11fip2<em1(IMPC)Mbp>
- Rabl2 (RAB, member RAS oncogene family-like 2): Rabl2<tm1.1(KOMP)Wtsi>/Rabl2<tm1.1(KOMP)Wtsi>
- Rac1: Rac1<em1(IMPC)Mbp>/Rac1<+>
- Ranbp2: Ranbp2<tm1.1(KOMP)Vlcg>/Ranbp2<+>
- Rara: Rara<tm1Ipc>/Rara<tm1Ipc> PMID:8394014; Rara<tm3.1Ipc>/Rara<tm3.1Ipc> PMID:11857786
- Rassf8: Rassf8<tm1.1(KOMP)Vlcg>/Rassf8<+>
- Rbm22: Rbm22<em1(IMPC)Mbp>/Rbm22<+>
- Rbp4: Rbp4<tm1.1Mma>/Rbp4<tm1.1Mma> PMID:16586441
- Rec114: Rec114<tm1(KOMP)Wtsi>/Rec114<tm1(KOMP)Wtsi> PMID:30569039; Rec114<tm1.2(KOMP)Wtsi>/Rec114<tm1.2(KOMP)Wtsi> PMID:30569039
- Reg3b: Reg3b<em1(IMPC)Mbp>/Reg3b<em1(IMPC)Mbp>
- repro15: repro15/repro15
- repro16: repro16/repro16
- Rfk: Rfk<em1(IMPC)Mbp>/Rfk<+>
- Rhag: Rhag<em1(IMPC)Ccpcz>/Rhag<em1(IMPC)Ccpcz>
- Rln1: Rln1<tm1Wint>/Rln1<tm1Wint> PMID:12861045
- Rnf148: Rnf148<em1(IMPC)Ccpcz>/Rnf148<em1(IMPC)Ccpcz>
- Rnf4: Rnf4<em1(IMPC)Ccpcz>/Rnf4<+>
- Rpap3: Rpap3<em1(IMPC)Mbp>/Rpap3<+>
- Rpe: Rpe<em1(IMPC)Mbp>/Rpe<+>
- Rpgrip1l: Rpgrip1l<tm1a(EUCOMM)Wtsi>/Rpgrip1l<tm1a(EUCOMM)Wtsi>
- Rpl31: Rpl31<Dts>/Rpl31<+>
- Rspo1: Rspo1<tm1.1(KOMP)Vlcg>/Rspo1<tm1.1(KOMP)Vlcg>
- Rtn4rl2: Rtn4rl2<em1(IMPC)Mbp>/Rtn4rl2<em1(IMPC)Mbp>
- S100a1: S100a1<em1(IMPC)Mbp>/S100a1<em1(IMPC)Mbp>
- Sack1b: Fam83b<em1(IMPC)Mbp>/Fam83b<em1(IMPC)Mbp>
- Sack1d: Fam83d<em1(IMPC)Ccpcz>/Fam83d<em1(IMPC)Ccpcz>
- Sack1h: Fam83h<em1(IMPC)Ccpcz>/Fam83h<em1(IMPC)Ccpcz>; Fam83h<em2(IMPC)Ccpcz>/Fam83h<+>
- Sacm1l (SAC1 suppressor of actin mutations 1-like (yeast)): Sacm1l<tm1b(KOMP)Wtsi>/Sacm1l<+>
- Sall3: Sall3<tm1.1(KOMP)Mbp>/Sall3<+>
- Sbf1: Sbf1<em1(IMPC)Mbp>/Sbf1<em1(IMPC)Mbp>
- Sbspon: Sbspon<em1(IMPC)Ccpcz>/Sbspon<em1(IMPC)Ccpcz>
- Scara5 (scavenger receptor class A, member 5): Scara5<tm1Ktry>/Scara5<tm1Ktry> PMID:23499552
- Scel: Scel<em1(IMPC)Ccpcz>/Scel<em1(IMPC)Ccpcz>
- Scmh1: Scmh1<tm1Hko>/Scmh1<tm1Hko> PMID:17215307
- Scml2: Scml2<em1(IMPC)Rbrc>/Y
- Selenot: Selenot<em1(IMPC)Mbp>/Selenot<em1(IMPC)Mbp>
- Sgpl1: Sgpl1<Gt(ROSA)78Sor>/Sgpl1<Gt(ROSA)78Sor> PMID:19056881; Sgpl1<tm1.1(KOMP)Vlcg>/Sgpl1<+>
- Sh3pxd2a: Sh3pxd2a<tm1b(EUCOMM)Wtsi>/Sh3pxd2a<tm1b(EUCOMM)Wtsi>
- Sinhcaf: Sinhcaf<em1(IMPC)Ccpcz>/Sinhcaf<+>
- Six5: Six5<tm1Rdd>/Six5<tm1Rdd> PMID:15163633; Six5<tm1Rdd>/Six5<+> PMID:15163633
- Skp2: Skp2<tm1Kin>/Skp2<tm1Kin> PMID:10790373
- Slc37a2: Slc37a2<em1(IMPC)Mbp>/Slc37a2<em1(IMPC)Mbp>
- Slitrk1: Slitrk1<tm1.1(KOMP)Vlcg>/Slitrk1<tm1.1(KOMP)Vlcg>
- Sox3: Sox3<tm1Rlb>/Y PMID:14981518
- Spata22: Spata22<tm1b(KOMP)Wtsi>/Spata22<tm1b(KOMP)Wtsi>
- Spata31f3: Spata31f3<em1(IMPC)Ccpcz>/Spata31f3<em1(IMPC)Ccpcz>
- Srd5a2: Srd5a2<em1(IMPC)Mbp>/Srd5a2<em1(IMPC)Mbp>
- Srr (serine racemase): Srr<em1(IMPC)Mbp>/Srr<em1(IMPC)Mbp>
- Ssr1 (signal sequence receptor, alpha): Ssr1<em1(IMPC)Mbp>/Ssr1<+>
- Star: Star<tm1Klp>/Star<tm1Klp> PMID:9326645
- Sult1a1: Sult1a1<em1(IMPC)Ccpcz>/Sult1a1<em1(IMPC)Ccpcz>
- Sult1e1: Sult1e1<tm1Song>/Sult1e1<tm1Song> PMID:11713234
- Sun5 (Sad1 and UNC84 domain containing 5): Sun5<em1(IMPC)Mbp>/Sun5<em1(IMPC)Mbp>
- Swsap1: Swsap1<em1(IMPC)Mbp>/Swsap1<em1(IMPC)Mbp>
- Sycp2: Sycp2<tm1Jw>/Sycp2<tm1Jw> PMID:16717126
- Tacstd2: Tacstd2<em1(IMPC)Mbp>/Tacstd2<em1(IMPC)Mbp>
- Taf7l: Taf7l<tm1.1Jw>/Y PMID:17242199
- Tafazzin: Tafazzin<tm1Dost>/Y PMID:26114544
- Tas2r139: Tas2r139<em1(IMPC)Mbp>/Tas2r139<em1(IMPC)Mbp>
- Tcf21: Tcf21<em1(IMPC)Mbp>/Tcf21<+>
- Tcf25: Tcf25<em1(IMPC)Mbp>/Tcf25<em1(IMPC)Mbp>
- Tent4a: Tent4a<tm1b(EUCOMM)Hmgu>/Tent4a<tm1b(EUCOMM)Hmgu>
- Tent5d: Tent5d<em1Adki>/Y PMID:38909026
- Tex19.1: Tex19.1<tm1.2Ics>/Tex19.1<tm1.2Ics> PMID:23674551
- Tgds: Tgds<em1(IMPC)Mbp>/Tgds<+>
- Tgfb3: Tgfb3<tm1.1(KOMP)Vlcg>/Tgfb3<+>
- Thop1: Thop1<em1(IMPC)Mbp>/Thop1<em1(IMPC)Mbp>
- Tle3: Tle3<em1(IMPC)Mbp>/Tle3<em1(IMPC)Mbp>
- Tmed10 (transmembrane p24 trafficking protein 10): Tmed10<tm1.1(KOMP)Vlcg>/Tmed10<+>
- Tmem119: Tmem119<tm1.1(KOMP)Vlcg>/Tmem119<tm1.1(KOMP)Vlcg>
- Tmem184b: Tmem184b<tm1.1(KOMP)Vlcg>/Tmem184b<tm1.1(KOMP)Vlcg>
- Tmem203: Tmem203<tm1.1Roml>/Tmem203<tm1.1Roml> PMID:25996873
- Tmem237: Tmem237<tm1b(EUCOMM)Hmgu>/Tmem237<+>
- Tmem240 (transmembrane protein 240): Tmem240<em1(IMPC)Ccpcz>/Tmem240<em1(IMPC)Ccpcz>
- Tmem45a (transmembrane protein 45a): Tmem45a<em1(IMPC)Mbp>/Tmem45a<em1(IMPC)Mbp>
- Tmprss2: Tmprss2<em1(IMPC)Ccpcz>/Tmprss2<em1(IMPC)Ccpcz>
- Tnfsf8: Tnfsf8<em1(IMPC)Mbp>/Tnfsf8<em1(IMPC)Mbp>
- Tph2: Tph2<em1(IMPC)Mbp>/Tph2<+>
- Trappc1: Trappc1<em1(IMPC)Mbp>/Trappc1<+>
- Trappc2l: Trappc2l<em1(IMPC)Mbp>/Trappc2l<em1(IMPC)Mbp>
- Trex1: Trex1<em1(IMPC)Ccpcz>/Trex1<+>
- Trp53inp2: Trp53inp2<em1(IMPC)Mbp>/Trp53inp2<em1(IMPC)Mbp>
- Tsn: Tsn<Gt(OST63223)Lex>/Tsn<Gt(OST63223)Lex> PMID:12944470
- Tspan32: Tspan32<em1(IMPC)Mbp>/Tspan32<em1(IMPC)Mbp>
- Tspyl5: Tspyl5<em1Yuya>/Tspyl5<em1Yuya> PMID:38185096
- Tst: Tst<tm1(KOMP)Vlcg>/Tst<tm1(KOMP)Vlcg>
- Twist2: Twist2<tm1.1(KOMP)Vlcg>/Twist2<+>
- Txndc5 (thioredoxin domain containing 5): Txndc5<tm1.1(KOMP)Vlcg>/Txndc5<+>; Txndc5<tm1.1(KOMP)Vlcg>/Txndc5<tm1.1(KOMP)Vlcg>
- Tyro3: Tyro3<em1(IMPC)Ccpcz>/Tyro3<em1(IMPC)Ccpcz>
- Ube2j2 (ubiquitin-conjugating enzyme E2J 2): Ube2j2<em1(IMPC)Rbrc>/Ube2j2<em1(IMPC)Rbrc>
- Ube2w: Ube2w<tm1d(EUCOMM)Wtsi>/Ube2w<tm1d(EUCOMM)Wtsi> PMID:26601958
- Ubqln4: Ubqln4<em1(IMPC)Mbp>/Ubqln4<em1(IMPC)Mbp>
- Ubtf: Ubtf<em1(IMPC)Mbp>/Ubtf<+>
- Unc13b: Unc13b<tm1b(KOMP)Wtsi>/Unc13b<+>
- Upf3a: Upf3a<em1(IMPC)Mbp>/Upf3a<em1(IMPC)Mbp>
- Usp26: Usp26<tm1Smoc>/Y PMID:30561524
- Vti1a: Vti1a<tm1.1(KOMP)Vlcg>/Vti1a<tm1.1(KOMP)Vlcg>
- Wnt11: Wnt11<tm1.1(KOMP)Vlcg>/Wnt11<tm1.1(KOMP)Vlcg>
- Xpa: Xpa<tm1Tnka>/Xpa<tm1Tnka> PMID:18790090
- Xrcc5: Xrcc5<em1(IMPC)Ccpcz>/Xrcc5<em1(IMPC)Ccpcz>
- Zbtb16: Zbtb16<tm1Geno>/Zbtb16<tm1Geno> PMID:23727884; Zbtb16<em1(IMPC)Mbp>/Zbtb16<em1(IMPC)Mbp>
- Zbtb46: Zbtb46<tm1.1(KOMP)Vlcg>/Zbtb46<+>
- Zc2hc1c: Zc2hc1c<em1(IMPC)Ccpcz>/Zc2hc1c<em1(IMPC)Ccpcz>
- Zc3hc1: Zc3hc1<tm1.2Jduy>/Zc3hc1<tm1.2Jduy> PMID:22696294
- Zdhhc14: Zdhhc14<em1(IMPC)Mbp>/Zdhhc14<em1(IMPC)Mbp>
- Zfand6: Zfand6<em1(IMPC)Mbp>/Zfand6<em1(IMPC)Mbp>
- Zfp474: Zfp474<em1(IMPC)Ccpcz>/Zfp474<em1(IMPC)Ccpcz>
- Zfp644: Zfp644<em1(IMPC)Ccpcz>/Zfp644<em1(IMPC)Ccpcz>
- Zmynd11: Zmynd11<em1(IMPC)Wtsi>/Zmynd11<em1(IMPC)Wtsi>

Phenotype: abnormal testis morphology
any structural anomaly of the male reproductive glands
Identifier: MP:0001146
Synonyms: abnormal didymus morphology; abnormal male gonad morphology; abnormal orchis morphology; abnormal testes morphology; abnormal testicle morphology; abnormal testiculus morphology
Parent terms: is a abnormal internal male genitalia morphology; is a abnormal male reproductive gland morphology
Child terms with annotated genes: abnormal seminiferous tubule morphology (372); cryptorchism (37); abnormal testis development (36); abnormal testis size (881); increased testis tumor incidence (15); absent testes (11); abnormal rete testis morphology (8); ectopic testis (3); abnormal testis interstitial tissue morphology (80); testis degeneration (18); abnormal testis tunica albuginea morphology (1); abnormal testis tissue architecture (1)
